histone H4K16 deacetylase activity, NAD-dependent
Danio rerio, Gene Ontology annotations

Catalysis of the reaction: histone H4 N6-acetyl-L-lysine (position 16) + NAD+ + H2O = histone H4 L-lysine (position 16) + 2''-O-acetyl-ADP-D-ribose + nicotinamide. This reaction transfers an acetyl group attached to a lysine residue in H4K16 to NAD, producing nicotinamide.

Identifier: GO:0046970
Synonyms: NAD-dependent histone deacetylase activity (H4-K16 specific); NAD-dependent histone H4-K16 deacetylase activity; NAD-dependent histone H4K16 deacetylase activity
Parent terms: is a histone deacetylase activity, NAD-dependent; is a histone H4K deacetylase activity
Aspect: molecular function
Evidence codes: ISS sequence or structural similarity

Genes annotated directly (1):
- sirt2 (sirtuin 2 (silent mating type information regulation 2, homolog) 2 (S. cerevisiae)): enables, ISS
